Transcription factor: Sall4 (spalt like transcription factor 4)
Species: Mus musculus
Database: TransmiR v3, ChIP-seq

Level 1: binding at a predicted promoter (19):
- mmu-mir-101c
- mmu-mir-12185
- mmu-mir-1946b
- mmu-mir-1960
- mmu-mir-1982
- mmu-mir-26b
- mmu-mir-3104
- mmu-mir-339
- mmu-mir-3473d
- mmu-mir-466f-4
- mmu-mir-5098
- mmu-mir-6236
- mmu-mir-6361
- mmu-mir-6368
- mmu-mir-678
- mmu-mir-6999
- mmu-mir-7003
- mmu-mir-701
- mmu-mir-8120

Level 2: binding at a promoter supported by high-throughput data (35):
mmu-let-7a-1 mmu-mir-340 mmu-mir-30d mmu-mir-3618 mmu-mir-7039 mmu-mir-7021 mmu-mir-101b mmu-mir-5113 mmu-mir-326 mmu-mir-8108 mmu-mir-31 mmu-mir-148b mmu-mir-331 mmu-mir-6911 mmu-mir-3101 mmu-mir-5114 mmu-mir-7652 mmu-mir-1967 mmu-mir-6943 mmu-mir-1927 mmu-mir-677 mmu-mir-7063 mmu-mir-301a mmu-mir-1306 mmu-mir-3069
mmu-mir-3473e mmu-mir-5621 mmu-mir-6993 mmu-let-7f-1 mmu-mir-3572 mmu-mir-7073 mmu-mir-6898 mmu-let-7d mmu-mir-709 mmu-mir-1291
